# GO0008432 jun kinase binding

Organism: Homo sapiens
Source: miEAA, miRWalk GO mature

microRNAs (32):
hsa-let-7a-5p, hsa-miR-1229-3p, hsa-miR-320b, hsa-miR-124-3p, hsa-miR-26b-5p, hsa-let-7c-5p, hsa-miR-423-3p, hsa-miR-361-3p, hsa-miR-27b-3p, hsa-miR-125a-5p, hsa-miR-423-5p, hsa-let-7e-5p, hsa-miR-505-5p, hsa-miR-34a-5p, hsa-miR-484, hsa-miR-320a-3p, hsa-miR-27a-3p, hsa-let-7g-5p, hsa-miR-138-5p, hsa-miR-192-5p, hsa-miR-25-3p, hsa-miR-513a-3p, hsa-miR-346, hsa-miR-187-3p, hsa-miR-615-3p,
hsa-miR-7-5p, hsa-miR-149-5p, hsa-miR-21-5p, hsa-miR-133a-3p, hsa-miR-193a-3p, hsa-miR-92a-3p, hsa-miR-191-3p
